# embryonic skeletal limb joint morphogenesis (GO:0036023)

Organism: Rattus norvegicus
Source: miEAA, GO Annotations indirect mature

microRNAs (1):
- rno-miR-200a-3p
